TIAM1
Homo sapiens, miEAA, miRTarBase mature

microRNAs (17):
- hsa-miR-31-5p
- hsa-miR-615-3p
- hsa-miR-141-3p
- hsa-miR-182-5p
- hsa-miR-10a-5p
- hsa-miR-335-5p
- hsa-miR-769-3p
- hsa-let-7b-5p
- hsa-miR-93-3p
- hsa-miR-22-3p
- hsa-miR-221-3p
- hsa-miR-744-5p
- hsa-miR-10b-5p
- hsa-miR-21-5p
- hsa-miR-29c-3p
- hsa-miR-329-3p
- hsa-miR-342-3p
